Organism: Gallus gallus
Source: Gene Ontology annotations
Aspect: molecular function
Evidence codes: IBA biological aspect of ancestor; IEA electronic annotation

Genes annotated directly (1):
- ST3GAL5: enables, IEA; IBA

GO term: lactosylceramide alpha-2,3-sialyltransferase activity
Catalysis of the reaction: cytolipin-H + CMP-N-acetylneuraminate = alpha-N-acetylneuraminyl-2,3-beta-D-galactosyl-1,4-beta-D-glucosylceramide + CMP. Alpha-N-acetylneuraminyl-2,3-beta-D-galactosyl-1,4-beta-D-glucosylceramide is also known as GM3.
Identifier: GO:0047291
Parent terms: is a sialyltransferase activity
